GO term: ceramide 1-phosphate transfer activity
Species: Macaca mulatta
Database: Gene Ontology annotations
Description: Removes a ceramide 1-phosphate from a membrane or a monolayer lipid particle, transports it through the aqueous phase while protected in a hydrophobic pocket, and brings it to an acceptor membrane or lipid particle.
Identifier: GO:1902388
Synonyms: ceramide 1-phosphate carrier activity
Parent terms: is a phospholipid transfer activity; is a ceramide transfer activity
Aspect: molecular function
Evidence codes: IBA biological aspect of ancestor; IEA electronic annotation

Genes annotated directly (5):
- CERT1 (ceramide transporter 1): enables, IBA
- CPTP (ceramide-1-phosphate transfer protein): enables, IBA; IEA
- GLTP (glycolipid transfer protein): enables, IBA
- MTTP (microsomal triglyceride transfer protein): enables, IEA
- PLEKHA8 (pleckstrin homology domain containing A8): enables, IBA
